GO term: hyphal growth
Species: Candida albicans SC5314
Database: Gene Ontology annotations
Description: Growth of fungi as threadlike, tubular structures that may contain multiple nuclei and may or may not be divided internally by septa, or cross-walls.
Identifier: GO:0030448
Synonyms: formation of symbiont invasive hypha in host; formation of symbiont invasive hypha within host; formation of symbiont invasive hypha within host during symbiotic interaction; invasive hyphal growth; symbiont invasive hypha formation within host
Parent terms: is a filamentous growth
Aspect: biological process
Evidence codes: IBA biological aspect of ancestor; IEP expression pattern; IGI genetic interaction; IMP mutant phenotype; IPI physical interaction

Genes annotated directly (98):
- UEC1 (Uec1p): acts upstream of or within, IMP PMID:19700637
- ADH1 (Adh1p): acts upstream of or within, IMP PMID:40840579
- MDM12: acts upstream of or within, IMP PMID:40864261
- VPS51 (Vps51p): acts upstream of or within, IMP PMID:19700637
- SAC1 (phosphatidylinositol-3-phosphatase): acts upstream of or within, IMP PMID:25575432
- SLA1 (cytoskeletal protein-binding protein): acts upstream of or within, IMP PMID:20383711; IMP PMID:39464835
- CPP1 (tyrosine/serine/threonine protein phosphatase): acts upstream of or within, IMP PMID:9596738; IGI with CGD:CAL0005224 PMID:9596738
- DHH1 (DExD/H-box ATP-dependent RNA helicase): acts upstream of or within, IMP PMID:40096135
- ACT1 (actin): acts upstream of or within, IPI with CGD:CAL0002580, CGD:CAL0000048 PMID:19943905
- CNB1 (calcineurin regulatory subunit B): acts upstream of or within, IMP PMID:19154328
- SMT3 (SUMO family protein): acts upstream of or within, IMP PMID:21209325
- MED20 (Med20p): acts upstream of or within, IMP PMID:22496666
- NBP2 (Nbp2p): acts upstream of or within, IMP PMID:20383711
- ALS1 (adhesin factor ALS1): acts upstream of or within, IMP PMID:15256583 | involved in, IBA
- RIX7 (putative AAA family ATPase): acts upstream of or within, IMP PMID:17183478
- ALS4 (Als4p): acts upstream of or within, IMP PMID:15870470 | involved in, IBA
- RHO3 (Rho family GTPase): acts upstream of or within, IMP PMID:17351079
- CAS5 (Cas5p): acts upstream of or within, IMP PMID:34491522
- CDC14 (phosphoprotein phosphatase): acts upstream of or within, IMP PMID:16507592
- YCK2 (serine/threonine protein kinase): acts upstream of or within, IMP PMID:19700637
- ALS2 (Als2p): acts upstream of or within, IMP PMID:15870470 | involved in, IBA
- CFL11 (Cfl11p): acts upstream of or within, IMP PMID:29194441
- DAL81 (Dal81p): acts upstream of or within, IMP PMID:40846842
- PHO112 (Pho112p): acts upstream of or within, IMP PMID:29216308
- FLO8 (Flo8p): acts upstream of or within, IMP PMID:39486612
- CAALFM_C111930WA (uncharacterized protein): acts upstream of or within, IMP PMID:36262330
- HXK1 (hexokinase 1): acts upstream of or within, IGI with CGD:CAL0005372, CGD:CAL0005371, CGD:CAL0005368 PMID:11705974
- MDM10 (Mdm10p): acts upstream of or within, IMP PMID:40864261
- GPI14: acts upstream of or within, IMP PMID:27337589
- GDT1 (putative ribosome biosynthesis protein): acts upstream of or within, IGI with CGD:CAL0000177769 PMID:26208803
- TCA17: acts upstream of or within, IMP PMID:37222596
- SAP190: acts upstream of or within, IMP PMID:31921090
- SPA2 (Spa2p): acts upstream of or within, IMP PMID:12940995
- UBP8: acts upstream of or within, IMP PMID:33010070
- SEC2 (guanine nucleotide exchange factor): acts upstream of or within, IMP PMID:20639857
- HIR2: acts upstream of or within, IMP PMID:28814742
- GFA1 (glutamine--fructose-6-phosphate transaminase (isomerizing)): acts upstream of or within, IMP PMID:15158264
- HPC2 (Hpc2p): acts upstream of or within, IMP PMID:28814742
- VAC8 (protein anchor): acts upstream of or within, IMP PMID:16467476
- BUD6 (Bud6p): acts upstream of or within, IMP PMID:15976451; IMP PMID:16820761
- PHO84 (phosphate transporter): acts upstream of or within, IMP PMID:28566496
- ABG1 (Abg1p): acts upstream of or within, IMP PMID:15947201
- TAF14 (TATA-binding protein-associated factor): acts upstream of or within, IMP PMID:32320659
- EFG1 (KilA-N domain-containing central transcriptional regulator EFG1): acts upstream of or within, IMP PMID:12798685
- SAC6 (fimbrin): acts upstream of or within, IMP PMID:27275845
- MNS1 (mannosyl-oligosaccharide 1,2-alpha-mannosidase): acts upstream of or within, IMP PMID:19154328
- HIR3: acts upstream of or within, IMP PMID:28814742
- CHS3 (chitin synthase): acts upstream of or within, IMP PMID:19154328
- RAX2 (Rax2p): acts upstream of or within, IMP PMID:23608319
- BEM3 (Bem3p): acts upstream of or within, IGI with CGD:CAL0002942, CGD:CAL0003409 PMID:17093060
- RSR1 (Ras family GTPase): acts upstream of or within, IMP PMID:9308185; IMP PMID:18281602
- ECM7 (Ecm7p): acts upstream of or within, IMP PMID:23769872
- PFY1 (profilin): acts upstream of or within, IMP PMID:39992147
- SEP7 (septin): acts upstream of or within, IMP PMID:12819094; IMP PMID:18234840
- RDI1 (Rdi1p): acts upstream of or within, IGI with CGD:CAL0004269, CGD:CAL0002942 PMID:17093060
- SEC9 (Sec9p): acts upstream of or within, IMP PMID:24911595
- MMM1: acts upstream of or within, IMP PMID:40864261
- RGA2 (Rga2p): acts upstream of or within, IGI with CGD:CAL0004269, CGD:CAL0003409 PMID:17093060; IGI with CGD:CAL0005075 PMID:17673907; IMP PMID:17093060; IMP PMID:17673907
- RAD9 (chromatin-binding protein): acts upstream of or within, IMP PMID:17182857
- BUB2 (Bub2p): acts upstream of or within, IGI with CGD:CAL0003475 PMID:18211963
- SLR1 (Slr1p): acts upstream of or within, IMP PMID:23381995
- STP2 (Stp2p): acts upstream of or within, IMP PMID:40846842
- SEC15 (Rab GTPase-binding exocyst subunit): acts upstream of or within, IMP PMID:27225289
- SRB9 (Srb9p): acts upstream of or within, IMP PMID:22496666
- HIR1 (Hir1p): acts upstream of or within, IMP PMID:28814742
- MOB2 (Mob2p): acts upstream of or within, IMP PMID:19779551
- DBF2 (serine/threonine-protein kinase): acts upstream of or within, IMP PMID:19460099
- SAP155: acts upstream of or within, IMP PMID:31921090
- TPK1 (cAMP-dependent protein kinase catalytic subunit TPK1): acts upstream of or within, IMP PMID:12553943
- PMR1 (Ca(2+)/Mn(2+)-transporting P-type ATPase): acts upstream of or within, IMP PMID:19154328
- BRE1 (E3 ubiquitin-protein ligase): acts upstream of or within, IMP PMID:33010070
- CMP1 (calcineurin catalytic subunit A): acts upstream of or within, IMP PMID:19154328
- NAP1 (histone chaperone): acts upstream of or within, IMP PMID:24496790
- SLA2 (Sla2p): acts upstream of or within, IMP PMID:12524333
- CDC42 (Rho family GTPase): acts upstream of or within, IEP PMID:9229333; IMP PMID:15189993
- GYP1 (Gyp1p): acts upstream of or within, IMP PMID:25326521
- VRG4 (GDP-mannose transporter): acts upstream of or within, IMP PMID:11741841
- BUD2 (Bud2p): acts upstream of or within, IMP PMID:18281602; IMP PMID:16002653
- CCN1 (Ccn1p): acts upstream of or within, IMP PMID:17765684
- CCH1 (Cch1p): acts upstream of or within, IMP PMID:19154328
- NDT80 (transcription factor): acts upstream of or within, IMP PMID:20097739; IMP PMID:22002580
- TOP1 (DNA topoisomerase 1): acts upstream of or within, IMP PMID:9043115
- SSO2 (syntaxin): acts upstream of or within, IMP PMID:24911595
- CRZ1 (DNA-binding transcription factor): acts upstream of or within, IMP PMID:19154328
- CDC28 (cyclin-dependent serine/threonine-protein kinase): acts upstream of or within, IMP PMID:16710830
- BNI1 (formin): acts upstream of or within, IMP PMID:16855023; IMP PMID:15914538
- VPS4 (AAA family ATPase): acts upstream of or within, IMP PMID:20581294; IMP PMID:19819358
- MID1 (Mid1p): acts upstream of or within, IMP PMID:19154328
- HAC1 (transcription factor): acts upstream of or within, IMP PMID:18602013
- CLN3 (cyclin): acts upstream of or within, IMP PMID:15643064; IMP PMID:15643065
- BEM1 (phosphatidylinositol-3-phosphate-binding protein): acts upstream of or within, IMP PMID:12366849
- MDM34 (ERMES complex subunit): acts upstream of or within, IMP PMID:40864261
- ENT2: acts upstream of or within, IMP PMID:34585966
- VAM3 (SNAP receptor): acts upstream of or within, IMP PMID:19040629
- AIP5: acts upstream of or within, IGI with CGD:CAL0000188644, CGD:CAL0000191626 PMID:32848016; IPI with CGD:CAL0000188644, CGD:CAL0000191626 PMID:32848016
- CDC11 (septin): acts upstream of or within, IMP PMID:12181342; IMP PMID:17765684
- RVS167 (amphiphysin): acts upstream of or within, IMP PMID:20402797
- CDC10 (septin): acts upstream of or within, IMP PMID:12181342

Genes annotated directly: involved in, IBA (5):
- ALS3 (adhesin ALS3)
- ALS5 (Als5p)
- ALS6 (Als6p)
- ALS7 (Als7p)
- ALS9 (flocculin)
